tricarboxylic acid metabolic process (GO:0072350)
Homo sapiens, miEAA, GO Annotations indirect mature

microRNAs (61):
- hsa-miR-548aa
- hsa-miR-513a-3p
- hsa-miR-33b-5p
- hsa-miR-190a-3p
- hsa-miR-3606-3p
- hsa-miR-26b-5p
- hsa-miR-4477a
- hsa-miR-3163
- hsa-miR-580-3p
- hsa-miR-126-5p
- hsa-let-7f-2-3p
- hsa-miR-1185-2-3p
- hsa-miR-129-5p
- hsa-miR-26a-1-3p
- hsa-miR-15a-5p
- hsa-miR-8485
- hsa-miR-6864-5p
- hsa-miR-3152-3p
- hsa-miR-7159-3p
- hsa-miR-15b-3p
- hsa-miR-1277-5p
- hsa-miR-26a-5p
- hsa-miR-548e-3p
- hsa-miR-513c-3p
- hsa-miR-3179
- hsa-miR-103a-3p
- hsa-miR-195-5p
- hsa-miR-1185-1-3p
- hsa-miR-1297
- hsa-miR-3650
- hsa-miR-5011-5p
- hsa-miR-548ap-3p
- hsa-miR-4465
- hsa-miR-99a-5p
- hsa-miR-548f-3p
- hsa-miR-885-5p
- hsa-miR-5697
- hsa-miR-148b-3p
- hsa-miR-548az-3p
- hsa-miR-93-3p
- hsa-miR-4789-3p
- hsa-miR-548ar-3p
- hsa-miR-7515
- hsa-miR-7151-5p
- hsa-miR-185-5p
- hsa-miR-653-5p
- hsa-miR-193b-3p
- hsa-miR-4694-5p
- hsa-miR-15b-5p
- hsa-miR-4482-3p
- hsa-miR-609
- hsa-miR-330-3p
- hsa-miR-548a-3p
- hsa-miR-4424
- hsa-miR-8064
- hsa-miR-16-5p
- hsa-miR-627-3p
- hsa-miR-4762-3p
- hsa-miR-548t-3p
- hsa-miR-4790-3p
- hsa-miR-5582-3p
